Cell type: Preadipocyte progenitor cell, Adipose tissue
Species: Homo sapiens
Database: CellMarker 2.0
Papers: Expansion and Adipogenesis Induction of Adipocyte Progenitors from Perivascular Adipose Tissue Isolated by Magnetic Activated Cell Sorting. Journal of visualized experiments : JoVE 2017 (PMID 28715395)
Tissue: Adipose tissue
Condition: normal

Marker genes (2):
- CD34 (CD34 molecule): experiment (PMID 28715395)
- PDGFR-alpha: experiment (PMID 28715395)
